protein deubiquitination
Caenorhabditis elegans, Gene Ontology annotations

The removal of one or more ubiquitin groups from a protein.

Identifier: GO:0016579
Synonyms: deubiquitination; protein deubiquitinylation; protein deubiquitylation
Parent terms: is a protein modification by small protein removal
Child terms with annotated genes: protein K63-linked deubiquitination (1); protein deubiquitination involved in ubiquitin-dependent protein catabolic process (1)
Aspect: biological process
Evidence codes: IEA electronic annotation; IMP mutant phenotype; ISS sequence or structural similarity

Genes annotated directly (2):
- math-33 (Ubiquitin carboxyl-terminal hydrolase 7): involved in, IEA; ISS
- ubh-4 (Ubiquitin carboxyl-terminal hydrolase ubh-4): involved in, IMP PMID:23770237; IEA

Genes annotated directly: involved in, IEA (27):
- T05H10.1 (Ubiquitin carboxyl-terminal hydrolase 47)
- usp-33 (Ubiquitin carboxyl-terminal hydrolase)
- usp-3 (Ubiquitin carboxyl-terminal hydrolase)
- H12I13.1 (Ubiquitin carboxyl-terminal hydrolase)
- josd-1 (ubiquitinyl hydrolase 1)
- usp-50 (ubiquitinyl hydrolase 1)
- otub-1 (Ubiquitin thioesterase otubain-like)
- usp-48 (Ubiquitin carboxyl-terminal hydrolase usp-48)
- cyld-1 (ubiquitinyl hydrolase 1)
- Y67D2.2 (Ubiquitin carboxyl-terminal hydrolase)
- duo-1 (ubiquitinyl hydrolase 1)
- cyk-3 (Ubiquitin carboxyl-terminal hydrolase cyk-3)
- C34F6.9 (USP domain-containing protein)
- usp-4 (Ubiquitin carboxyl-terminal hydrolase)
- F07A11.4 (Ubiquitin carboxyl-terminal hydrolase;ubiquitinyl hydrolase 1)
- usp-46 (Ubiquitin carboxyl-terminal hydrolase 46)
- T24B8.7 (UBA domain-containing protein)
- T22F3.2 (USP domain-containing protein;Ubiquitin carboxyl-terminal hydrolase 36)
- usp-5 (Ubiquitin carboxyl-terminal hydrolase)
- usp-14 (Ubiquitin carboxyl-terminal hydrolase 14)
- C04E6.5 (ubiquitinyl hydrolase 1)
- usp28 (USP domain-containing protein;putative ubiquitin carboxyl-terminal hydrolase K02C4.3)
- atx-3 (Ataxin-3 homolog)
- F35B3.3 (USP domain-containing protein)
- usp-39 (Ubiquitin carboxyl-terminal hydrolase 39)
- F59E12.6 (ubiquitinyl hydrolase 1)
- duo-3 (OTU domain-containing protein;ubiquitinyl hydrolase 1)

Further genes annotated to more specific terms (1):
otub-2
